MYF5 human tf ARCHS4 coexpression
Homo sapiens, Enrichr library ARCHS4 TFs Coexp

Set type: genes whose expression correlates most with the named gene across public RNA-seq samples
Resource: http://amp.pharm.mssm.edu/archs4

Genes (299):
ABI3BP, AC005488.11, AC006014.8, AC007919.19, ACRV1, ACTA2, ACTC1, ADAM19, ADAMTS12, ADAMTS5, ADAMTSL1, ADARB1, AK5, AL031664.1, AL355480.3, ALDH1B1, ANKRD1, ANKRD10, ANKRD13A, ANKRD28, ANTXR1, ANXA2, ANXA2P2, ANXA5, AOPEP,
APOL5, ARSJ, ASB5, ATOH8, ATP1B4, ATP2B1, AXL, B3GALT2, BAG2, BLID, BNC2, C14orf119, C1orf198, C6orf62, CALHM5, CALU, CASQ2, CATSPER1, CAV1, CAV2, CAV3, CCBE1, CCDC80, CDC42EP2, CDC42EP3,
CDH13, CDH15, CDK15, CDK6, CDV3, CFL2, CGB8, CH17-13I23.3, CH507-42P11.2, CHRNG, CLIC4, CMKLR1, CNTF, COL25A1, COL8A1, COLGALT1, COPS8, COPZ2, CRIM1, CSNK1A1, CSNK2A2, CTTN, CYB5R1, DDAH1, DERA,
DES, DNAJB4, DSEL, DUSP13B, EFCAB9, EIF2S1, EIF3I, EIF4ENIF1, EPS8, FAM114A1, FAM114A2, FBN1, FBXO32, FHL2, FKBP9, FNDC3B, FNDC9, FOXC2, FRMD6, GAB3, GBE1, GLIPR2, GPX8, GS1-466O4.2, GYS2,
HEYL, HM190170.1, HMGCL, HOXC10, HOXC11, HOXC12, HSF2BP, HSPB2, HSPB2-C11orf52, HSPB3, HTRA1, IAH1, IFNWP19, IGDCC4, INPP4B, IP6K3, ITGA5, ITGA7, ITGBL1, ITPRIPL2, JAM3, JPH2, KDELR3, KIAA1755, KLF9,
KLHL20, KLHL30, KLHL31, KLHL33, KLHL41, LAMA2, LCLAT1, LGALS1, LIMA1, LIMS4, LLNLR-285B5.1, LMCD1, LMO7, LRRC17, LRRC38, LSM12, LTBP2, LYPD6B, MAMDC2, MFAP5, MMADHC, MPP4, MPV17, MRAS, MSTN,
MT2A, MUSK, MYBPH, MYF6, MYH3, MYH8, MYL1, MYL11, MYL12A, MYL12B, MYL4, MYMK, MYO18B, MYOD1, NAV3, NDUFA9, NDUFAF1, NES, NEXN, NF2, NNMT, NPM1P17, NPTX2, NTM, NUTF2,
NUTF2P6, OLFML2A, OPN1SW, OR7A19P, OSTC, P4HA2, PALLD, PARP3, PDCD1LG2, PDGFC, PDLIM3, PDSS2, PES1P2, PLCB4, PLOD1, PLOD2, PLPP4, POPDC3, PPME1, PPP1R3C, PRKAG3, PRUNE2, PSMB5, PSMB6, PTH2R,
PTPN14, PTPN21, PTPRQ, PYDC1, RAPH1, RAPSN, RBM24, RBMS1, RBMS3, REEP3, RFPL4B, RNF217, ROS1, RP11-301G23.1, RP11-309L24.6, RP11-318K12.3, RP11-32P22.1, RP11-454L9.2, RP11-460E7.8, RP11-54I5.1, RP11-59H7.1, RP11-656G20.1, RP11-709A23.2, RP11-757C15.4, RP11-777B9.1,
RP4-614C10.1, RPL18AP7, RPS14P4, RPS20P15, RTEL1P1, RWDD2B, S100A16, SACS, SAR1A, SBDS, SCN5A, SEC22B, SEMA3C, SERPINE1, SETD7, SGCA, SGCD, SHISA2, SIX1, SIX2, SLC66A1LP, SMG6, SMURF2, SNAI2, SPARC,
SPMAP1, SRPRB, SRPX2, SSR3, STAMBP, STARD13, SUCLA2, SUGCT, SYNPO2, TAGLN, TANK, TATDN2P2, TBC1D19, TBX15, TDRD9, TEAD1, TECTA, TGFBI, TIGAR, TIMM17A, TMEM171, TMEM233, TNNI1, TNNT2, TOR1AIP2,
TPM2, TPMTP2, TRIM43, TRIM43B, TRIM55, TRPC1, TUBB6, TUBB8P11, UGCG, ULBP1, UNC45B, VAMP5, VEGFC, VGLL2, WWTR1, XRRA1, ZFP2, ZHX3, ZNF106, ZNF311, ZNF32, ZNF560, ZNF705G, ZSCAN4
